PMC4446705 F1
Homo sapiens, Enrichr library PFOCR Pathways 2023

Study: PMC4446705
Set type: genes read from a pathway figure of a published paper
Resource: https://pfocr.wikipathways.org/

Genes (13):
ARG1, GRB2, IL13RA1, IL13RA2, IL4R, IRS2, JAK1, JAK3, PIAS1, SOCS1, STAT3, STAT6, TYK2
